Gene list: SLR25
Species: Homo sapiens
Database: Harmonizome dataset Achilles Cell Line Gene Essentiality Profiles
Description: cell line derived from kidney (Cancer Cell Line Encyclopedia)
Set type: cell line
Association: gene-cell line associations by sensitivity of cell line to gene knockdown
Measurement: relative cell proliferation

Increased fitness (165):
MAP2K3, HECTD2, DPP6, PSMB7, HYAL1, OR5M1, GAD2, CTTN, CBX2, PKD2L1, MYL4, IDH3B, FBXO15, CD274, GNAL, PEX12, SPOCK1, COQ8A, KCNJ11, NOS2, MRM3, CACNB4, TAS2R31, PDE11A, MTMR14,
EIF5A, BRCC3, MYEF2, DCLRE1B, SARDH, DHX9, PLAGL1, MATR3, PROKR2, INHBB, GCLC, BRAP, EIF5AL1, RHBDD2, SERPINB5, RNPS1, MBD1, FECH, ATXN10, RDH8, P3H1, ATP6V1E2, ZNF420, SERPINB2, HYLS1,
CYP11B2, DKK3, STK35, ADA2, FBP2, NPC2, DTNB, RASGEF1C, EPHB1, PPP1R3F, BCAR3, PPFIA2, CHD1, CEACAM6, SUPT6H, MRGPRD, OAT, BLOC1S1, SLC30A7, SLC6A10P, TAF3, SLC6A4, FPGT, PLXNB1, INHBA,
TAS2R9, SLC4A8, PPP1CA, CAPSL, ZFAND3, NOTCH2, S100A10, CNTF, NUTF2, AKIP1, THBS1, BUB1, CPE, EML2, LPA, LILRA2, KCTD10, TRPV5, ERP29, NT5C2, NLK, HBE1, COG3, NSD3, FGF12,
FGF13, ADGRG5, GALNT7, ACCS, GPR35, CRMP1, RARRES1, DBNL, RNF40, ZNF781, EIF2B2, HNRNPA3P1, HOXB8, PEDS1, ACOX3, BCLAF3, PRKX, ITGAM, GRIN2A, B4GALT2, GLS, CCL14, HOMEZ, SLC10A2, AGPS,
SNTB2, TUBB4B, NR3C2, PTPRN2, PLCZ1, CHFR, DHX38, PDE6C, EFHC1, PGAP1, H2AC15, PIK3R6, NPM1, FRMPD2, SCAP, VPREB1, FTH1P3, H2AC4, SLC1A7, SEC62, MMP19, ZNF282, PDS5B, UTP4, HNRNPA2B1,
CLK3, ZNF462, RREB1, KIFC1, EFCAB11, PC, DRD3, DNM2, PLK2, XPR1, LENG8, THRB, MXD4, NDUFB9, UQCRC1

Decreased fitness (162):
ILK, P3H2, HECTD1, MXRA5, RNF113A, GDF11, PTDSS1, SLC36A2, DNAI7, POLE2, HLA-DPA1, MCM3, SCN11A, CHD2, KLK4, DCTN4, ZIM2, FOXP2, MAP2, CDH3, ZFP64, FOSL2, FBXO9, COPA, PRDX1,
PGD, RMC1, PLPPR3, STAT3, MRC2, ZP2, TRIP10, ZNF236, MAPK9, PAQR4, RARS2, PPFIA3, TXN, CD320, CFD, CXCL11, NDUFA5, SENP3, STRN3, LRRFIP1, ZNF563, IMPDH2, H3C11, NQO2, SULT1C2,
DPM1, CD72, NME5, ENPP2, ATP5PB, WWTR1, AGBL2, EPHA5, RRM2, SLC6A8, MUC7, C6orf118, ADAMTS13, PTP4A2, ZNF426, PCDHGB1, CCNE2, PPP1R2, NDUFB7, YES1, ONECUT1, HS3ST5, CACNG2, DDX19B, NUMBL,
GGH, MDH1B, AADAC, RICTOR, FOXS1, MORC1, CDK18, EIF2AK3, PRDM10, ZNF728, ELL, FFAR3, MMP8, ESCO1, COL14A1, UBR1, SSX3, S1PR5, ADAMTS10, ENSA, SUGT1, GALNT3, TCL1A, IDI1, KITLG,
TSTD2, FXYD1, RPS6KC1, MMP23B, NAALAD2, DDHD2, HBG1, PEX11B, RBP4, MMP23A, TAS2R5, GLYR1, AADAT, APPBP2, GRB2, SLC35B1, KCNJ5-AS1, ZFHX3, TFRC, SYCP2L, ATP6V0E1, RAD17, ABCD3, S1PR2, IRAK4,
PCSK1, OGT, RAB36, PCLO, SLC18B1, UBA52, TNFAIP8L2-SCNM1, PGAM1, RAD23A, PCCA, NMRAL1, KIR2DS2, PRDX6, FOXL1, CWF19L1, KLRC3, ZNF275, UBL4A, PON2, IL26, SLC7A10, ABCC11, USP37, IVNS1ABP, LCK,
ADAR, UBE2A, CAPN5, PTPRF, ADIPOR1, SSX7, POLM, MYOC, RIC8B, EMSY, DGKQ, CCNL1
